Relations of Homo sapiens LYL1 in curated interaction databases, through Pathway Commons

LYL1 interacts with BCL11B (DIP) [PMID 19497860]; CBFA2T3 (DIP/BioGRID) [PMID 19497860, 26593974]; CHD3 (DIP) [PMID 19497860]; CHD4 (DIP) [PMID 19497860]; DRG1 (HPRD) [PMID 8649774]; HDAC1 (DIP) [PMID 19497860]; HDAC2 (DIP) [PMID 19497860]; KDM1A (DIP) [PMID 19497860]; LDB1 (DIP) [PMID 19497860]; LMO1 (BioGRID/HPRD) [PMID 7957052]; LMO2 (BioGRID/HPRD) [PMID 7957052]; NFKB1 (BioGRID/HPRD) [PMID 10023675]; NFKBIA (BioGRID) [PMID 10023675]; RB1 (DIP) [PMID 19497860]; RCOR1 (DIP) [PMID 19497860]; RHOU (BioGRID) [PMID 26598620]; RIGI (BioGRID) [PMID 32513696]; RUNX1 (DIP) [PMID 19497860]; SSBP2 (DIP) [PMID 19497860]; SSBP3 (DIP) [PMID 19497860]; TAL1 (IntAct/DIP/BioGRID) [PMID 19497860]; TCF12 (DIP) [PMID 19497860]; TCF3 (DIP/BioGRID/HPRD) [PMID 8628307, 19497860]; TCF4 (BioGRID) [PMID 9242638]; TRIM33 (IntAct/BioGRID) [PMID 20603019].